Organism: Mus musculus
Source: miEAA, GO Annotations indirect mature

microRNAs (54):
- mmu-miR-146a-5p
- mmu-miR-532-3p
- mmu-miR-194-5p
- mmu-miR-543-3p
- mmu-miR-340-5p
- mmu-miR-3473a
- mmu-miR-181a-5p
- mmu-miR-150-5p
- mmu-miR-17-5p
- mmu-miR-362-5p
- mmu-miR-29b-3p
- mmu-miR-106a-5p
- mmu-miR-381-3p
- mmu-miR-706
- mmu-miR-29a-3p
- mmu-miR-129-5p
- mmu-miR-190a-5p
- mmu-miR-499-5p
- mmu-miR-882
- mmu-miR-20a-5p
- mmu-miR-675-3p
- mmu-miR-155-5p
- mmu-miR-16-5p
- mmu-miR-15a-5p
- mmu-miR-466k
- mmu-miR-425-5p
- mmu-miR-758-3p
- mmu-miR-466d-5p
- mmu-miR-1199-5p
- mmu-miR-124-3p
- mmu-miR-466i-5p
- mmu-miR-200a-3p
- mmu-miR-19b-3p
- mmu-miR-93-5p
- mmu-miR-335-3p
- mmu-miR-539-5p
- mmu-miR-20b-5p
- mmu-miR-34b-5p
- mmu-miR-185-5p
- mmu-miR-362-3p
- mmu-miR-126a-3p
- mmu-miR-466i-3p
- mmu-miR-539-3p
- mmu-miR-17-3p
- mmu-miR-3971
- mmu-miR-9-5p
- mmu-miR-466l-5p
- mmu-miR-320-3p
- mmu-miR-466f-3p
- mmu-miR-329-3p
- mmu-miR-670-5p
- mmu-miR-148a-3p
- mmu-miR-31-5p
- mmu-miR-1943-5p

microRNA set: positive chemotaxis (GO:0050918)
